GO term: positive regulation of myeloid cell differentiation
Species: Gallus gallus
Database: Gene Ontology annotations
Description: Any process that activates or increases the frequency, rate or extent of myeloid cell differentiation.
Identifier: GO:0045639
Synonyms: up regulation of myeloid cell differentiation; up-regulation of myeloid cell differentiation; upregulation of myeloid cell differentiation
Parent terms: is a positive regulation of cell differentiation; is a regulation of myeloid cell differentiation
Regulates: positively regulates myeloid cell differentiation
Child terms with annotated genes: positive regulation of myeloid leukocyte differentiation (27); positive regulation of erythrocyte differentiation (14); positive regulation of megakaryocyte differentiation (4); positive regulation of platelet formation (1)
Aspect: biological process
Evidence codes: IBA biological aspect of ancestor; IEA electronic annotation

Genes annotated directly (3):
- CSF3 (colony stimulating factor 3): involved in, IEA; IBA
- FES (FES proto-oncogene, tyrosine kinase): involved in, IEA
- HOXA5 (homeobox A5): involved in, IEA

Further genes annotated to more specific terms (42):
- A0A8V0YBI2
- ABCB10 (ATP binding cassette subfamily B member 10)
- ACVR1B (activin A receptor type 1B)
- BRD1 (bromodomain containing 1)
- CASP8 (caspase 8)
- CD74 (CD74 molecule)
- CSF1 (colony stimulating factor 1)
- DCSTAMP (dendrocyte expressed seven transmembrane protein)
- DLK1 (delta like non-canonical Notch ligand 1)
- ETS1 (v-ets avian erythroblastosis virus E26 oncogene homolog 1)
- FADD (Fas associated via death domain)
- FAM102A (family with sequence similarity 102 member A)
- FAM210B (family with sequence similarity 210 member B)
- HCLS1 (hematopoietic cell-specific Lyn substrate 1)
- HMGB2 (high mobility group box 2)
- HSF1 (heat shock transcription factor 1)
- IL12B (interleukin 12B)
- IL34 (interleukin 34)
- INFG (interferon gamma)
- INHBA (inhibin beta A subunit)
- KDM1A (lysine demethylase 1A)
- MAPK14 (mitogen-activated protein kinase 14)
- MED1 (mediator complex subunit 1)
- NCKAP1L (NCK associated protein 1 like)
- NOTCH2 (notch 2)
- OCSTAMP (osteoclast stimulatory transmembrane protein)
- PITHD1 (PITH domain containing 1)
- POU4F1 (POU class 4 homeobox 1)
- POU4F2 (POU class 4 homeobox 2)
- PPARGC1B (PPARG coactivator 1 beta)
- PRKDC (protein kinase, DNA-activated, catalytic polypeptide)
- RUNX1 (runt-related transcription factor 1)
- SCIN (scinderin)
- STAT1 (signal transducer and activator of transcription 1)
- STAT3 (signal transducer and activator of transcription 3)
- TESC (tescalcin)
- TGFB1 (transforming growth factor beta 1)
- TM4SF19 (TM4SF19 transmembrane 4 L six family member 19)
- TNFRSF11A (TNF receptor superfamily member 11a)
- TNFSF11 (tumor necrosis factor superfamily member 11)
- TRAF6 (TNF receptor associated factor 6)
- TRIB1 (tribbles pseudokinase 1)
